PMC9538974-JCB 202111137 TableS3.xlsx-AD16 EX527 Down Genes GO BP-Unnamed 20
Homo sapiens, Enrichr library Rummagene signatures

Study: PMC9538974
Set type: gene sets mined from supplementary tables of open-access papers
Resource: https://rummagene.com/

Labelled down (16):
- PRKAR2B (protein kinase cAMP-dependent type II regulatory subunit beta)
- DPEP1 (dipeptidase 1)
- LPL (lipoprotein lipase)
- RDH10 (retinol dehydrogenase 10)
- PSMA3 (proteasome 20S subunit alpha 3)
- LGMN (legumain)
- APOD (apolipoprotein D)
- RBP4 (retinol binding protein 4)
- ANGPT1 (angiopoietin 1)
- CD36 (CD36 molecule (CD36 blood group))
- VCAM1 (vascular cell adhesion molecule 1)
- SPARC (secreted protein acidic and cysteine rich)
- PID1 (phosphotyrosine interaction domain containing 1)
- PSME1 (proteasome activator subunit 1)
- SNAI2 (snail family transcriptional repressor 2)
- GGT5 (gamma-glutamyltransferase 5)
